Disease: birdshot chorioretinopathy
Species: Xenopus tropicalis
Database: Alliance of Genome Resources disease annotations
Description: A posterior uveitis characterized by multiple small, hypopigmented, cream-colored choroidal lesions scattered symmetrically in the fundus primarily around the optic disc that presents in patients as blurred vision, floaters, photopsia, scotoma and nyctalopia.
Identifier: DOID:0111079
Synonyms: birdshot chorioretinitis; birdshot retinochoroiditis; birdshot retinochoroidopathy; BSCR; vitiliginous choroiditis
Parent terms: is a chorioretinitis; is a White Dot Syndromes
Evidence codes: IEA electronic annotation

Associated genes (2):
- mhc1-uaa (major histocompatibility complex, class I, UA alpha chain): implicated via orthology, IEA based on HLA-B (Hsa)
- mhc1-uca (major histocompatibility complex, class 1, UC alpha chain): implicated via orthology, IEA based on HLA-B (Hsa)
